# DiPT

Organism: Homo sapiens
Source: Probes & Drugs

Targets (13):
- HTR2A (5-hydroxytryptamine receptor 2A): biochemical pActivity 6.46
- HTR7 (5-hydroxytryptamine receptor 7): biochemical pActivity 5.47
- HRH1 (histamine receptor H1): biochemical pActivity 5.45
- TMEM97 (transmembrane protein 97): biochemical pActivity 5.57
- CPT2 (carnitine palmitoyltransferase 2): biochemical pActivity 5.48
- HTR1A (5-hydroxytryptamine receptor 1A): biochemical pActivity 6.92
- ADRA2C (adrenoceptor alpha 2C): biochemical pActivity 5.6
- NISCH (nischarin): biochemical pActivity 6.45
- ADRA2B (adrenoceptor alpha 2B): biochemical pActivity 5.54
- HTR1D (5-hydroxytryptamine receptor 1D): biochemical pActivity 5.43
- SIGMAR1 (sigma receptor chaperone 1): biochemical pActivity 5.75
- SLC6A4 (solute carrier family 6 member 4): biochemical pActivity 5.9
- HTR2B (5-hydroxytryptamine receptor 2B): biochemical pActivity 6.4
